Organism: Mus musculus
Source: CellMarker 2.0
Tissue: Soft palate
Condition: normal

Marker genes (1):
- Tfap2b (transcription factor AP-2 beta): experiment (PMID 33482080)

Cell type: Progenitor cell, Soft palate
Cell Ontology: CL:0011026
Papers: Runx2-Twist1 interaction coordinates cranial neural crest guidance of soft palate myogenesis. eLife 2021 (PMID 33482080)
